Set: PMC4388387-pone.0122333.s001.xls-HCC38 WTG Up 6h-Unnamed 1
Species: Homo sapiens
Database: Enrichr library Rummagene signatures
Study: PMC4388387
Set type: gene sets mined from supplementary tables of open-access papers
Resource: https://rummagene.com/

Labelled up (240):
ABTB2 ACTBL2 ADGRA3 AEN AHR AKAP12 AMER1 ANKRD1 AP1S3 APBB2 APCDD1 ARHGEF26 ARL4C AUNIP AXIN2 B3GNT2 B4GALT5 BCL9 BCOR BEND3 BHLHE40 BMP4 BMP7 BNC1 BOC
CABLES1 CACNB2 CCDC138 CCND1 CCNE2 CDC25A CDC6 CDH11 CDK5R1 CEMIP CEP112 CH25H CHSY3 CLDN10 CLDN11 CMTM8 CRISPLD1 CXADR CXCL1 CXCL2 CXCL3 CXCL5 CXCL6 CYP24A1 DDIT4L
DEPDC7 DLX5 DRD1 DUSP4 EFNB2 EGR1 ELAC1 ELF5 EPGN EPOP EVA1C F2RL1 FAM107B FAM110B FAM171B FAM221A FAS FGF9 FHL2 FLRT2 FRMD5 FST FZD10 FZD7 GADD45G
GDF15 GJB2 GJB6 GLIS3 GPR137C GPR157 GRHL3 GRPR GUCY1A1 HAS2 HHIP HILPDA HS3ST1 IGFL2 IGFL3 IGFL4 IRS1 IRX1 ISLR2 IVNS1ABP KCNB1 KLF4 KLF5 KLHL2 KLHL4
KLHL42 KRT23 KRTAP17-1 KRTAP3-1 L3MBTL3 LBH LEF1 LIF LIPG LONRF3 LPAR1 LPAR6 LRRN1 LRRN4 LTBP1 MAB21L4 MAFB MALT1 MAMDC2 MAN1A1 MAP2 MEDAG MET METTL8 MFSD2A
MGAT5 MRGPRD MRM1 MSX2 MTCL1 MTUS1 MYB NAV3 NCKAP5 NDNF NEDD9 NFIA NHSL1 NKD1 NOG NOP16 NOTUM NPY2R NR2F1 NRIP1 OTX1 PALMD PAPPA PAQR8 PARM1
PAX6 PDE4D PDZRN3 PGM2L1 PHLDA1 PHLDB2 PKDCC PLCB1 PLCG2 PLEKHH2 PLEKHO1 PMAIP1 PNO1 PPFIBP1 PRKAA2 PRKCH PRRX1 PSTPIP2 PTGER2 RAP2B RASSF8 RGCC RGS4 RIBC2 RNF125
RNF43 ROR1 RRS1 RUBCNL RUNX3 SCARA3 SEMA3A SEMA3D SEMA6A SERINC5 SETBP1 SFN SGPP2 SH3BP4 SH3RF2 SHC4 SHISA2 SLC16A9 SLC19A2 SLC25A19 SLC25A30 SLC27A2 SLC39A10 SLC39A8 SLC9A2
SLF1 SMAD1 SMAD7 SNCAIP SNTB1 SOSTDC1 SOX4 SPTSSA ST6GAL1 ST8SIA4 SYTL5 TAF1A TAGLN3 TBC1D30 TBC1D9 TCF7 TCP11L1 TFAP2C TFAP4 TFPI2 TGFB3 TGIF1 TLE3 TLL1 TMEM64
TNFAIP8 TNFRSF19 TOM1L2 TSHZ1 URB1 WNT11 XKRX ZCCHC12 ZCCHC18 ZEB1 ZEB2 ZFX ZNF703 ZNF704 ZNRF3
